Organism: Homo sapiens
Source: Harmonizome dataset GO Biological Process Annotations 2015
Set type: biological process

Genes (8):
SMC3 MRE11 SMC1A E2F8 E2F7 STAG2 SENP2 FBXW7

Gene set: regulation of dna endoreduplication
Any process that modulates the frequency, rate or extent of DNA endoreduplication. (Gene Ontology, GO_0032875)
Link: http://amigo.geneontology.org/amigo/term/GO:0032875
